Organism: Mus musculus
Source: Gene Ontology annotations
Aspect: molecular function
Evidence codes: IBA biological aspect of ancestor; IDA direct assay; IEA electronic annotation; IMP mutant phenotype; ISO sequence orthology; ISS sequence or structural similarity

Genes annotated directly (15):
- Slc1a4: enables, IDA PMID:10933718; IEA
- Slc1a5: enables, IDA PMID:10933718; IBA; IEA
- Slc36a1 (solute carrier family 36 (proton/amino acid symporter), member 1): enables, ISO; IEA
- Slc38a2 (solute carrier family 38, member 2): enables, IMP PMID:34406367
- Slc38a5 (solute carrier family 38, member 5): enables, ISO; IEA
- Slc3a2 (solute carrier family 3 (activators of dibasic and neutral amino acid transport), member 2): enables, ISO; IEA
- Slc43a1 (solute carrier family 43, member 1): enables, IDA (has input L-phenylalanine zwitterion) PMID:17322374; ISS; IBA; IEA; 1 more
- Slc6a18 (solute carrier family 6 (neurotransmitter transporter), member 18): enables, IMP PMID:26240152
- Slc6a19 (solute carrier family 6 (neurotransmitter transporter), member 19): enables, IDA PMID:15044460; IDA PMID:18424768; IBA; IEA; 1 more
- Slc6a20a (solute carrier family 6 (neurotransmitter transporter), member 20A): enables, IDA (has input proline; has target start location external side of plasma membrane; has target end location cytoplasmic side of plasma membrane; part of proline import across plasma membrane) PMID:15689184; ISO
- Slc6a20b (solute carrier family 6 (neurotransmitter transporter), member 20B): enables, ISO
- Slc7a10 (solute carrier family 7 (cationic amino acid transporter, y+ system), member 10): enables, IDA PMID:10734121; IBA; IEA; ISO
- Slc7a5 (solute carrier family 7 (cationic amino acid transporter, y+ system), member 5): enables, IBA; IEA; ISO
- Slc7a8 (solute carrier family 7 (cationic amino acid transporter, y+ system), member 8): enables, IMP (part of choroid plexus epithelial cell; has input leucine; part of L-leucine transport; part of choroid plexus epithelial cell; has input proline) PMID:32046769; IBA; IEA; ISO
- Slc7a9 (solute carrier family 7 (cationic amino acid transporter, y+ system), member 9): enables, ISS; IBA; IEA; ISO

Genes annotated directly: enables, IBA (5):
Slc1a7, Slc1a6, Slc43a2, Slc1a2, Slc1a3

Further genes annotated to more specific terms (24):
Mfsd12 Sfxn1 Slc1a1 Slc25a12 Slc25a13 Slc25a38 Slc32a1 Slc36a2 Slc36a3 Slc36a4 Slc38a1 Slc38a3 Slc38a4 Slc38a6 Slc38a7 Slc38a9 Slc6a14 Slc6a15 Slc6a17 Slc6a5 Slc6a6 Slc6a7 Slc6a9 Slc7a4

GO term: neutral L-amino acid transmembrane transporter activity
Enables the transfer of neutral L-amino acids from one side of a membrane to the other. Neutral amino acids have side chains with no charge at pH 7.3.
Identifier: GO:0015175
Synonyms: neutral amino acid transmembrane transporter activity
Parent terms: is a amino acid transmembrane transporter activity
Child terms with annotated genes: 3-sulfino-L-alanine: proton, glutamate antiporter activity (2); beta-alanine transmembrane transporter activity (2); neutral L-amino acid:sodium symporter activity (10); L-valine transmembrane transporter activity (1); L-asparagine transmembrane transporter activity (8); L-glutamine transmembrane transporter activity (8); glycine transmembrane transporter activity (14); L-isoleucine transmembrane transporter activity (2); L-leucine transmembrane transporter activity (8); L-proline transmembrane transporter activity (8); L-threonine transmembrane transporter activity (1); alanine transmembrane transporter activity (19); L-cysteine transmembrane transporter activity (3); neutral L-amino acid:sodium:chloride symporter activity (1); broad specificity neutral L-amino acid:basic L-amino acid antiporter activity (1)
